isocitrate dehydrogenase (NADP+) activity
Escherichia coli K-12, Gene Ontology annotations

Catalysis of the reaction: isocitrate + NADP+ = 2-oxoglutarate + CO2 + NADPH.

Identifier: GO:0004450
Synonyms: isocitrate (NADP) dehydrogenase activity; isocitrate (nicotinamide adenine dinucleotide phosphate) dehydrogenase activity; isocitrate dehydrogenase (NADP) activity; isocitrate dehydrogenase (NADP-dependent) activity; isocitrate:NADP+ oxidoreductase (decarboxylating); NADP isocitric dehydrogenase activity
Parent terms: is a isocitrate dehydrogenase [NAD(P)+] activity
Aspect: molecular function
Evidence codes: EXP inferred from experiment; IBA biological aspect of ancestor; IDA direct assay; IEA electronic annotation

Genes annotated directly (1):
- icd (isocitrate dehydrogenase): enables, IDA PMID:21151122; IDA PMID:3112144; EXP PMID:4400493; EXP PMID:7761851; 3 more
